Organism: Homo sapiens
Source: DisGeNET, all sources
Class: Finding

Score 0.1 to 0.3 (10):
ACTA1 DCTN1 FXN GJB1 NEFL BSCL2 GDAP1 ALS2 TRPV4 SLC52A3

Disease: Hand muscle atrophy
UMLS: C0239830
